Organism: Homo sapiens
Source: PanglaoDB
Organ: Bone
Germ layer: Mesoderm

Canonical markers (3):
TNFRSF11A, CYSLTR1, TLR4

Other markers (5):
MITF TREM2 NFKB1 NFKB2 TRAF6

Cell type: Osteoclast precursor cells
